GO term: dendritic spine morphogenesis
Species: Drosophila melanogaster
Database: Gene Ontology annotations
Description: The process in which the anatomical structures of a dendritic spine are generated and organized. A dendritic spine is a protrusion from a dendrite and a specialized subcellular compartment involved in synaptic transmission.
Identifier: GO:0060997
Parent terms: is a neuron projection development; is a neuron projection morphogenesis; is a dendritic spine organization; part of dendrite morphogenesis; part of dendritic spine development
Aspect: biological process
Evidence codes: IMP mutant phenotype

Genes annotated directly (5):
- Sumo (Small ubiquitin like modifier): involved in, IMP PMID:22699913
- pira (pirate): involved in, IMP PMID:22699913
- p120ctn (p120 catenin): involved in, IMP PMID:16003769
- velo (veloren): involved in, IMP PMID:22699913
- Ulp1 (Ulp1): involved in, IMP PMID:22699913
